Organism: Homo sapiens
Source: Harmonizome dataset HMDB Metabolites of Enzymes
Set type: metabolite
Association: protein-metabolite associations by manual literature curation
Measurement: association by literature curation

Genes (34):
CPT1B, APOA1, CD36, LIPC, LIPE, CES1, DGAT2, MOGAT2, SLC27A1, APOA4, DGAT1, P4HB, LIPF, PLB1, PNPLA4, APOA5, APOC3, PNLIP, PNLIPRP2, MOGAT1, PNPLA3, MGLL, LPL, LIPG, APOB,
CPT2, MTTP, MOGAT3, APOE, CETP, CEL, CPT1A, LIPA, PNLIPRP1

Gene set: TG(20:1(11Z)/18:0/20:4(8Z,11Z,14Z,17Z))
Link: http://www.hmdb.ca/metabolites/HMDB50371
